# single-stranded telomeric DNA binding

Organism: Candida albicans SC5314
Source: Gene Ontology annotations
Aspect: molecular function
Evidence codes: IBA biological aspect of ancestor; IEA electronic annotation

Binding to single-stranded telomere-associated DNA.

Genes annotated directly (4):
- RAD50 (MRX complex DNA-binding subunit): enables, IBA
- RFA1 (replication factor A subunit protein): enables, IBA
- SBP1 (Sbp1p): enables, IEA
- TEN1 (Ten1p): enables, IEA

Identifier: GO:0043047
Synonyms: telomeric ssDNA binding
Parent terms: is a telomeric repeat DNA binding; is a sequence-specific single stranded DNA binding
